Phenotype: sensitive to wortmannin
Species: Schizosaccharomyces pombe
Database: PomBase single-locus phenotype annotations
Description: A phenotype observed in the vegetative growth phase of the life cycle in which cells show increased sensitivity to wortmannin. Cells stop growing (and may die) at a concentration of wortmannin that allows wild type cells to grow.
Identifier: FYPO:0003859
Synonyms: hypersensitive to wortmannin; sensitive to wortmannin during vegetative growth
Parent terms: is a increased sensitivity to chemical during vegetative growth

Genes whose perturbation gives this phenotype (4):
- bfr1 (plasma membrane brefeldin A efflux transporter Bfr1): bfr1delta (deletion, cell growth assay) PMID:21340088
- lam2 (guanyl-nucleotide exchange factor Lam2): lam2delta (deletion, cell growth assay) PMID:25651869
- pmd1 (leptomycin transmembrane transporter Pmd1): pmd1delta (deletion, cell growth assay) PMID:21340088
- tor2 (TORC1 serine/threonine protein kinase Tor2): tor2-L2048S (amino_acid_mutation, Not assayed or wild type, cell growth assay) PMID:25651869
